Organism: Mus musculus
Source: MSigDB 2026.2.Mm, GO biological process

Members (5):
Laptm5, Dapk1, Atp6v0c, Atg5, Trem2

Set: GOBP_REGULATION_OF_AUTOPHAGIC_CELL_DEATH
regulation of autophagic cell death
Exact source: GO:1904092
